# integrin alpha4-beta1 complex

Organism: Bos taurus
Source: Gene Ontology annotations
Aspect: cellular component
Evidence codes: IBA biological aspect of ancestor; IEA electronic annotation

An integrin complex that comprises one alpha4 subunit and one beta1 subunit.

Genes annotated directly (2):
- ITGA4 (integrin subunit alpha 4): part of, IBA; IEA
- EMILIN1 (elastin microfibril interfacer 1): part of, IEA

Identifier: GO:0034668
Synonyms: alpha4-beta1 integrin complex; VLA-4 complex
Parent terms: is a integrin complex
